Organism: Bos taurus
Source: Gene Ontology annotations
Aspect: molecular function
Evidence codes: IEA electronic annotation

Genes annotated directly (1):
- CCL5 (C-C motif chemokine ligand 5): enables, IEA

GO term: CCR1 chemokine receptor binding
Binding to a CCR1 chemokine receptor.
Identifier: GO:0031726
Synonyms: macrophage inflammatory protein-1 alpha receptor binding
Parent terms: is a CCR chemokine receptor binding
